Melanoma A-375 BTO:0002806 ProteaseMax withCellDebris Rep2
Homo sapiens, Enrichr library ProteomicsDB 2020

Set type: proteins with high abundance in a cell line or tissue by mass spectrometry
Resource: https://www.proteomicsdb.org/

Genes (174):
YIPF2, ALDH1A3, MED9, BCOR, DNAJC6, SCAMP3, CDH2, COLGALT1, RPS19, FOXJ3, SFXN3, DYNLL1, GNAS, SOX10, ANPEP, CDC42EP3, C15orf40, RPL12, S100A6, SH3BGRL3, PRKD1, FBXO11, GNA14, MAGOH, VIM,
HMGA1, CBFA2T2, FMNL2, TBX3, CDK16, CHPT1, RBMX, ZBTB2, PLXNA2, NUCKS1, GTF2IRD1, MOCOS, FAAP100, AHDC1, PXN, RER1, RPLP0, ARHGEF40, SNX14, TTC21B, COX17, SLC35F2, CAPN5, PYGB, RNF121,
KIAA1217, FOSL1, LATS1, NAF1, DERL2, PABIR2, SPATS2L, RPLP2, SENP6, OSBPL10, FAU, STRA6, BSCL2, UBXN1, TOMM22, C5orf24, COL4A2, POLI, LMTK2, PRAF2, DPY30, C1QBP, IMPDH2, NKAP, AKT3,
YIF1B, CALU, CAPS, SIK2, TOMM7, LDB1, VAMP3, PTPN14, TCF12, PFDN5, CASZ1, WNK4, P3H3, CA5B, USP40, AMOTL1, BCL7B, LARP6, FMNL3, FKBP10, HDAC8, CLMN, GPN2, LOXL4, LYST,
BARD1, RPS28, EPC1, MT2A, TRERF1, UQCRFS1, MELTF, PRR14L, TOMM6, ADAT1, RPL4, CDC37, EVI5, SVIL, ERO1B, VMP1, TPCN1, POMGNT1, MAGEA4, SENP8, ITGB8, PLOD3, QDPR, PHC2, SPRY4,
STARD13, TSEN15, ABI2, CAPNS1, MRPL12, ELOVL1, SREBF2, ARHGAP39, PDLIM4, ILF2, HMGA2, FCER1G, SLC26A2, PHF21A, YBX1, TNRC6C, PRKCSH, NACA, MAPK1IP1L, NES, RGL2, VAT1L, CSPP1, RPL29, HPCAL1,
GTSF1, TNRC18, SH3PXD2A, NUBP2, UBQLN1, LMNA, SOD3, PHF12, MANSC1, NDEL1, KDM6A, FRMD4A, HNRNPL, METTL1, NHSL1, TCEAL1, GSN, MTAP, HDGF, CRTC1, CSPG4, INPP5F, REST, S100A1
